Organism: Homo sapiens
Source: miEAA, miRTarBase mature

microRNAs (5):
hsa-miR-181c-5p, hsa-miR-484, hsa-miR-155-5p, hsa-miR-503-3p, hsa-let-7i-5p

microRNA set: IL2
